Organism: Homo sapiens
Source: Harmonizome dataset GeneRIF Biological Term Annotations
Set type: biological term
Association: gene-biological term associations from literature-supported statements describing functions of genes
Measurement: association by literature curation

Genes (175):
ADH1B, ADIPOQ, ADIPOR1, ADIPOR2, AFP, AGER, AGRP, AGT, AGTR1, AHSG, ALDH2, ANKK1, APLN, APOC3, APOE, APPL1, APPL2, BBC3, BCL2, BGLAP, BIRC5, CCAR2, CCL2, CCN2, CD14,
CD36, CD40LG, CHUK, CLOCK, CNR1, CNR2, CP, CPB2, CRH, CRP, CXCL8, CYBB, CYP2E1, DGCR8, DICER1, DPP4, DRD2, DROSHA, EIF2S1, ELOVL6, ESR1, FABP1, FABP2, FABP4, FAM3B,
FAS, FASLG, FASN, FGF19, FGF21, FGL1, FLT1, FOXA1, GC, GCG, GCKR, GCLC, GGT2P, GH1, GHRL, GLP1R, GOT1, GPC4, GPT, GRN, GSTM1, GSTP1, GSTT1, H6PD, HBB,
HFE, HGF, HMOX1, HSD11B1, HSD17B13, ICAM1, IFNL3, IGF1, IGFBP3, IL10, IL13RA2, IL1A, IL1RN, IL6, JUN, KLF6, KRT18, LCN2, LCP1, LEP, LEPR, LIPC, LUM, MAPK8, MIF,
MIR10B, MMP9, MPO, MT-ND6, MTHFR, MTOR, MTTP, NAMPT, NCAN, NEWENTRY, NFE2L2, NNMT, NOD2, NOTCH1, NPC1L1, NPY, NR1H2, NR1H3, NR1H4, NR1I2, NRG4, NT5E, NUCB2, OLR1, PEMT,
PEPD, PLIN1, PLIN2, PNPLA3, PPARA, PPARG, PPARGC1A, PTGS2, RARRES2, RBP4, RETN, RGN, RIPK3, SCAP, SERPINA1, SERPINA12, SERPINE1, SERPINF1, SHC1, SHH, SIRT1, SIRT4, SLC23A1, SLC23A2, SLC25A13,
SLC2A1, SMPD1, SOD2, SPINK9, SPP1, SREBF1, SREBF2, STAR, SULT2A1, TCF7L2, TGFB1, TIMP1, TLR2, TLR4, TM6SF2, TMPRSS6, TNF, TNFRSF11B, TNFSF10, TP53, UCP3, VEGFA, XBP1, YY1, ZNF267

Set: nonalcoholic
